Organism: Homo sapiens
Source: DisGeNET, curated associations
Class: Disease or Syndrome

Associated genes (4):
- TSEN34 (tRNA splicing endonuclease subunit 34): score 0.30; CTD; 1 papers
- TSEN2 (tRNA splicing endonuclease subunit 2): score 0.30; CTD; 1 papers
- MEGF10 (multiple EGF like domains 10): score 0.30; CTD; 1 papers
- TSEN54 (tRNA splicing endonuclease subunit 54): score 0.30; CTD; 1 papers

Disease: Oropharyngeal Dysphagia
UMLS: C0267071
